# sepiapterin reductase deficiency

Organism: Drosophila melanogaster
Source: Alliance of Genome Resources disease annotations
Evidence codes: IEA electronic annotation

A dystonia characterized by sustained muscle contractions with diurnal fluctuations, axial hypotonia, oculogyric crises, delays in motor and cognitive development and severe dopamine and serotonin deficiencies that has material basis in mutation in the SPR gene on chromosome 2p resulting in sepiapterin reductase deficiency.

Associated genes (2):
- CG12116 (uncharacterized protein): implicated via orthology, IEA based on SPR (Hsa)
- Sptr (Sepiapterin reductase): implicated via orthology, IEA based on SPR (Hsa)

Identifier: DOID:0111168
Synonyms: dopa-responsive dystonia due to sepiapterin reductase deficiency; DRD due to SRD; SPR deficiency; SRD
Parent terms: is a autosomal dominant disease; is a autosomal recessive disease; is a dystonia; is a inherited metabolic disorder; is a Psychomotor Disorders
